GO term: spindle pole body-nuclear membrane anchor activity
Species: Saccharomyces cerevisiae S288C
Database: Gene Ontology annotations
Description: The binding activity of a molecule that brings together a mitotic spindle pole body and the nuclear membrane, in order to maintain specific membrane location of the spindle pole body.
Identifier: GO:0106166
Synonyms: nuclear membrane-spindle pole body anchor activity; spindle pole body nuclear membrane anchor activity
Parent terms: is a protein-membrane adaptor activity; is a spindle pole body anchor activity
Aspect: molecular function
Evidence codes: IBA biological aspect of ancestor

Genes annotated directly (1):
- NDC1 (Ndc1p): enables, IBA
